Gene set: PMC9333475-medi-101-e29544-s001.xlsx-Sheet1-LCK LCK
Species: Homo sapiens
Database: Enrichr library Rummagene kinases
Study: PMC9333475
Set type: gene sets mined from supplementary tables of open-access papers
Resource: https://rummagene.com/

Genes (32):
IRF8, SLA, IL7R, PIK3CD, FGL2, GZMA, CD3D, CCL5, IL10RA, SAMSN1, CD48, CD2, CORO1A, KLRK1, KLRC4-KLRK1, CCR7, CSF2RB, ARHGAP15, INPP5D, RAC2, GMFG, CD53, IL2RG, SELPLG, CCR2,
LCK, GZMK, SH2D1A, SLAMF1, SELL, HCLS1, STAT4
